Phenotype: abnormal food preference
Species: Rattus norvegicus
Database: Rat Genome Database, Mammalian Phenotype annotations
Description: the desire to eat more or less food than average, or to eat unusual foods
Identifier: MP:0001432
Parent terms: is a abnormal eating behavior
Child terms with annotated genes: sweet preference (1)

Genes whose perturbation gives this phenotype (1):
- Mc4r (melanocortin 4 receptor): PMID:21527895

Further genes annotated to more specific terms (1):
- Cdh13 (cadherin 13)
